Organism: Homo sapiens
Source: Enrichr library Jensen TISSUES
Set type: genes or proteins expressed in a tissue or cell type
Resource: http://tissues.jensenlab.org/

Genes (13):
- CCDC134 (coiled-coil domain containing 134)
- CXCL8 (C-X-C motif chemokine ligand 8)
- GSE1 (Gse1 coiled-coil protein)
- MIR3163 (microRNA 3163)
- OR2D2 (olfactory receptor family 2 subfamily D member 2)
- POLD3 (DNA polymerase delta 3, accessory subunit)
- REM1 (RRAD and GEM like GTPase 1)
- RGMA (repulsive guidance molecule BMP co-receptor a)
- RUNX3 (RUNX family transcription factor 3)
- S100A8 (S100 calcium binding protein A8)
- SGCB (sarcoglycan beta)
- TCEAL7 (transcription elongation factor A like 7)
- ZKSCAN1 (zinc finger with KRAB and SCAN domains 1)

Set: Gastric_epithelium_cell_line
